GOMF_CHEMOKINE_RECEPTOR_BINDING
Mus musculus, MSigDB 2026.2.Mm, GO molecular function

chemokine receptor binding

Exact source: GO:0042379

Members (77):
- AI182371 (expressed sequence AI182371)
- C3 (complement component 3)
- Ccl1 (C-C motif chemokine ligand 1)
- Ccl11 (C-C motif chemokine ligand 11)
- Ccl12 (C-C motif chemokine ligand 12)
- Ccl17 (C-C motif chemokine ligand 17)
- Ccl19 (C-C motif chemokine ligand 19)
- Ccl2 (C-C motif chemokine ligand 2)
- Ccl20 (C-C motif chemokine ligand 20)
- Ccl21a (C-C motif chemokine ligand 21 (serine))
- Ccl21b (C-C motif chemokine ligand 21B (leucine))
- Ccl22 (C-C motif chemokine ligand 22)
- Ccl24 (C-C motif chemokine ligand 24)
- Ccl25 (C-C motif chemokine ligand 25)
- Ccl26 (C-C motif chemokine ligand 26)
- Ccl27a (C-C motif chemokine ligand 27A)
- Ccl28 (C-C motif chemokine ligand 28)
- Ccl3 (C-C motif chemokine ligand 3)
- Ccl4 (C-C motif chemokine ligand 4)
- Ccl5 (C-C motif chemokine ligand 5)
- Ccl6 (C-C motif chemokine ligand 6)
- Ccl7 (C-C motif chemokine ligand 7)
- Ccl8 (C-C motif chemokine ligand 8)
- Ccl9 (C-C motif chemokine ligand 9)
- Ccr2 (C-C motif chemokine receptor 2)
- Ccrl2 (C-C motif chemokine receptor-like 2)
- Cklf (chemokine-like factor)
- Cnih4 (cornichon family AMPA receptor auxiliary protein 4)
- Creb3 (cAMP responsive element binding protein 3)
- Cx3cl1 (C-X3-C motif chemokine ligand 1)
- Cx3cr1 (C-X3-C motif chemokine receptor 1)
- Cxcl1 (C-X-C motif chemokine ligand 1)
- Cxcl10 (C-X-C motif chemokine ligand 10)
- Cxcl12 (C-X-C motif chemokine ligand 12)
- Cxcl13 (C-X-C motif chemokine ligand 13)
- Cxcl14 (C-X-C motif chemokine ligand 14)
- Cxcl15 (C-X-C motif chemokine ligand 15)
- Cxcl16 (C-X-C motif chemokine ligand 16)
- Cxcl17 (C-X-C motif chemokine ligand 17)
- Cxcl2 (C-X-C motif chemokine ligand 2)
- Cxcl3 (C-X-C motif chemokine ligand 3)
- Cxcl5 (C-X-C motif chemokine ligand 5)
- Cxcl9 (C-X-C motif chemokine ligand 9)
- Defb1 (defensin beta 1)
- Defb10 (defensin beta 10)
- Defb11 (defensin beta 11)
- Defb14 (defensin beta 14)
- Defb15 (defensin beta 15)
- Defb2 (defensin beta 2)
- Defb3 (defensin beta 3)
- Defb33 (defensin beta 33)
- Defb34 (defensin beta 34)
- Defb37 (defensin beta 37)
- Defb38 (defensin beta 38)
- Defb39 (defensin beta 39)
- Defb4 (defensin beta 4)
- Defb40 (defensin beta 40)
- Defb5 (defensin beta 5)
- Defb6 (defensin beta 6)
- Defb7 (defensin beta 7)
- Defb8 (defensin beta 8)
- Defb9 (defensin beta 9)
- Gpr15lg (G protein coupled receptor 15 ligand)
- Hc (hemolytic complement)
- Itch (itchy, E3 ubiquitin protein ligase)
- Jak1 (Janus kinase 1)
- Msmp (microseminoprotein, prostate associated)
- Nars1 (asparaginyl-tRNA synthetase 1)
- Nes (nestin)
- Nup85 (nucleoporin 85)
- Pf4 (platelet factor 4)
- Ppbp (pro-platelet basic protein)
- S100a14 (S100 calcium binding protein A14)
- Stat1 (signal transducer and activator of transcription 1)
- Stat3 (signal transducer and activator of transcription 3)
- Tff2 (trefoil factor 2 (spasmolytic protein 1))
- Xcl1 (chemokine (C motif) ligand 1)
